Organism: Macaca mulatta
Source: Gene Ontology annotations
Aspect: molecular function
Evidence codes: IBA biological aspect of ancestor; IEA electronic annotation

Genes annotated directly (2):
- IL18R1: enables, IBA; IEA
- IL18RAP: enables, IBA; IEA

GO term: interleukin-18 receptor activity
Combining with interleukin-18 and transmitting the signal from one side of the membrane to the other to initiate a change in cell activity.
Identifier: GO:0042008
Synonyms: IL-18 receptor activity; IL-18R
Parent terms: is a cytokine receptor activity
